Disease: immunodeficiency 120
Species: Mus musculus
Database: Alliance of Genome Resources disease annotations
Description: A combined T cell and B cell immunodeficiency that is characterized by the onset of recurrent upper and lower respiratory tract infections in early childhood and that has material basis in homozygous or compound heterozygous mutation in the POLD1 gene on chromosome 19q13.
Identifier: DOID:0061086
Parent terms: is a autosomal recessive disease; is a combined T cell and B cell immunodeficiency
Evidence codes: IEA electronic annotation

Associated genes (1):
- Pold1 (polymerase (DNA directed), delta 1, catalytic subunit): implicated via orthology, IEA based on POLD1 (Hsa)
